# ROFLUMILAST

Organism: Homo sapiens
Source: DGIdb

Targets (5):
- CFTR (CF transmembrane conductance regulator): PharmGKB
- PDE4A (phosphodiesterase 4A): inhibitor; ChEMBL, TTD, TdgClinicalTrial
- PDE4B (phosphodiesterase 4B): inhibitor; ChEMBL, GuideToPharmacology, TdgClinicalTrial
- PDE4C (phosphodiesterase 4C): inhibitor; ChEMBL
- PDE4D (phosphodiesterase 4D): inhibitor; ChEMBL
